LAMA5
Homo sapiens, Harmonizome dataset Pathway Commons Protein-Protein Interactions

laminin, alpha 5. This gene encodes one of the vertebrate laminin alpha chains. Laminins, a family of extracellular matrix glycoproteins, are the major noncollagenous constituent of basement membranes. They have been implicated in a wide variety of biological processes including cell adhesion, differentiation, migration, signaling, neurite outgrowth and metastasis. Laminins are composed of 3 non identical chains: laminin alpha, beta and gamma (formerly A, B1, and B2, respectively) and they form a cruciform structure consisting of 3 short arms, each formed by a different chain, and a long arm composed of all 3 chains. Each laminin chain is a multidomain protein encoded by a distinct gene. The protein encoded by this gene is the alpha-5 subunit of of laminin-10 (laminin-511), laminin-11 (laminin-521) and laminin-15 (laminin-523). [provided by RefSeq, Jun 2013] (NCBI Entrez Gene Database, 3911)

Link: http://www.ncbi.nlm.nih.gov/gene/3911
Set type: interacting protein
Association: protein-protein associations from low-throughput or high-throughput protein-protein interaction data
Measurement: association by data aggregation

Genes (507):
PRKDC RPL35 HPSE GNS RPL23 TAF15 RPL32 ATP5F1C HSPA1B DDX47 MRPL12 ZCCHC3 HNRNPU NOP53 MRPS18B SNRNP200 DDX56 FBL SUMF1 RPUSD3 TFRC RBM42 SOX15 GTF3C2 POLRMT
GTPBP10 KHDRBS1 NOMO1 ZFP91 NOP56 CRTAP NOL7 PRPF4 SSR1 FXR1 MOGS MEP1A KPNB1 BCAM RBM15 CKAP4 HADHA MRPS26 GBA1 SSB DNAJC13 DDRGK1 RARS1 PLCD3 MGME1
CPT1A APMAP ESYT1 PTCD3 BTD PTRH1 PLAT TSLIG3B MRPL18 SNRPB2 ATP5PD LAMB2 EMC1 TRIM28 HNRNPAB RPL26L1 RTCA UBC CPSF2 DDX21 U2AF2 COL5A1 IARS1 RPL24 RPL17
DSG1 STOM BTN2A1 RPS26 MICU2 C1QBP MAGT1 GPATCH4 IGF2R HEXA AKAP8 HNRNPDL NUCLEOLIN VPS37C P4HTM KARS1 ADGRE5 RPL6 CD44 SART1 DAG1 DPP7 CRKL G3BP1 GNL3
HP1BP3 MSH2 ITGA5 G3BP2 BSG EIF2S3 UTP23 FBLN2 RPL3 NOC3L RPS13 ATP5F1D PLXNB2 SRP9 KPNA2 PATL1 CPSF1 DNAJC9 COA5 RPS6 RPS28 CNP DNASE2 UBA52 RPL19
AIMP2 MSH3 PABPC1 DDX3X RPL8 HACD3 RPL26 RPA2 HNRNPD SDAD1 PUF60 MARS1 ZNF326 RPS11 PPP1R10 NARS1 EYS P3H1 USP10 MRPS14 ATP1B3 MARK2 RPS9 RPL18 TPBG
DDX54 SEL1L CD109 RPA1 DDOST RPN1 RPS7 RBM4 PIGR SERPINA1 MRPS27 BCLAF1 DPY30 SREK1 LYAR RBM14 DHCR24 HNRNPA2B1 SNRPD1 CELF1 NOP14 XRCC6 ITGB1 PLOD1 MRPS12
H4C6 PES1 CCDC59 RPS14 TARS2 SV2A RPS8 EIF3C EPB41 RPS4X XRCC1 ANXA2 PODXL2 GRWD1 HNRNPL RPL10 MRPL15 RPS15A PLOD3 NOA1 CLN5 MTDH MRPS7 HNRNPUL2 EMG1
XRN2 RPS12 TSPEAR ELAVL1 HNRNPA0 FIP1L1 FAR1 RPL5 GNL2 MYOC DAZAP1 RPS15 RPL27 NAP1L1 CAPRIN1 SYNCRIP HYOU1 GAA EIF3A SLC3A2 RPL38 DDX18 PLOD2 MCM5 TRMT61A
TREML2 PNPLA6 UTP3 PIGS USP39 SIAE GLMP RBM26 DHX9 DDX28 MAN2B1 TJP1 TUBB EXOSC5 FGFBP1 CPSF7 MRPS15 GTF3C4 LARP4 SMAD2 NPC1 TXNDC15 BTBD10 RSL1D1 TUFM
HARS2 CAVIN3 LAMP2 CIRBP PABPN1 NSUN2 ITGAV HNRNPA3 GTF3C5 ATAD3A PRPF6 ITGA6 FMR1 HSPA9 PARP1 MRPS17 NOC2L GDF15 DARS1 RBMX LNPEP PSAP ASPH SUB1 ECE1
RPL23A A2M NCSTN HNRNPH1 SETD3 NONO LLGL2 FBXO6 STT3B RPS23 PUM3 RPL4 FBN1 CLPTM1 HNRNPM POLR1A RPS17 LYZ NCEH1 NAT10 POLDIP3 TUBB4A NOP9 TSR1 MTREX
ZC3H4 HNRNPC EPB41L1 L1CAM TOP1 TMX3 RRP12 SGSH POLR1G SERBP1 DDX6 POFUT4 CTSD PLK1 EPRS1 ATF7IP ALYREF ITGA3 DUS3L CDC5L LGALS3BP CSTF3 NOC4L SSBP1 LAMB1
RPL27A TRMT6 DDX27 NAA38 LAMC1 PCYOX1 SFPQ FKBP9 ZC3HAV1 CDH1 NOM1 FKBP10 ATP6AP1 BYSL CCDC86 METTL17 RPS24 RPL36 TPP1 SCARB2 HSPA8 HNRNPR ESF1 SLC1A3 RPL15
RPLP2 THRAP3 COL7A1 SNRPD3 PTBP1 LARS1 MATR3 ASAH1 TRMT112 MPHOSPH10 IGF2BP3 FYN MRPS31 RPS29 ACLY TFB2M SRPRB NUDT21 P4HA1 ERO1A RBM39 MYBBP1A HEXIM1 MRPL41 ESYT2
PLG ILF2 EWSR1 CPSF6 H1-5 SNRPA1 XRCC5 LIG3 MMP14 EXOSC6 UFL1 SF3B2 RPS3 SF3B1 HSPA13 FAM120A SNRNP70 COLGALT1 HDLBP MRPS23 PKP3 BCAS2 DDX5 MCM3 LARP1
HNRNPF MPG HNRNPA1 RPL21 SGPL1 SYNE1 PIGT TFAM RPL22 NCAPD3 LAMP1 MARCKS EIF2S1 RPS18 DDX1 IGF2BP2 ILF3 PNO1 SLIRP MRPL40 QARS ADNP DAP3 SUN2 GUSB
AKAP1 PLRG1 SLC27A2 CTCF CNBP FUBP1 YBX3 SLTM RPS25 PRPF19 RPA3 SCARB1 LRRC59 PLA2G15 KHSRP ATP5F1A DKC1 POP1 YBX1 CLU ACP2 ZNF787 RPS27 LSM6 DDX50
RBM19 MRM1 HNRNPK MRPS9 RBM3 DDX17 STT3A SSR4 IQGAP1 PRPF3 TARDBP SRSF11 TOP3A NUP210 USP4 M6PR SLC25A3 MRPS28 CAVIN1 CD36 RPS10 SNRPC SF3B3 NOP16 BMS1
CD276 PUS1 POLR1C LRPPRC PRMT1 SRP14 FUS TIAL1 EFTUD2 PPT1 HADHB RPS2 KCTD12 RTCB UTP14A RPL31 RPL7A POLR2E CDC42 EIF3E RPSA FOLR1 RPS3A DHX15 AIMP1
H1-10 ITGB4 NIPSNAP1 GTF3C1 SNRPD2 RTRAF MUC7
